Organism: Danio rerio
Source: FishEnrichr library GO Biological Process 2018
Set type: genes annotated to a Gene Ontology biological process

Genes (9):
- myh11a (myosin, heavy chain 11a, smooth muscle)
- cdh2 (cadherin 2, type 1, N-cadherin (neuronal))
- id2a (inhibitor of DNA binding 2a)
- churc1 (churchill domain containing 1)
- eve1 (even-skipped-like1)
- ved (ventrally expressed dharma/bozozok antagonist)
- ventx (VENT homeobox)
- cdh4 (cadherin 4, type 1, R-cadherin (retinal))
- vox (ventral homeobox)

Set: regulation of organ morphogenesis (GO:2000027)
